TCR signalosome assembly
Bos taurus, Gene Ontology annotations

The aggregation, arrangement and bonding together of a set of components to form a TCR signalosome.

Identifier: GO:0036399
Synonyms: LAT signalosome assembly; linker for activation of T cells signalosome assembly
Parent terms: is a protein-containing complex assembly
Aspect: biological process
Evidence codes: IBA biological aspect of ancestor

Genes annotated directly (1):
- TESPA1 (thymocyte expressed, positive selection associated 1): involved in, IBA
